GOBP_REGULATION_OF_HEART_RATE
Homo sapiens, MSigDB 2026.2.Hs, GO biological process

regulation of heart rate

Exact source: GO:0002027

Members (102):
- ACE (angiotensin I converting enzyme)
- ADM (adrenomedullin)
- ADM2 (adrenomedullin 2)
- ADM5 (adrenomedullin 5 (putative))
- ADRB1 (adrenoceptor beta 1)
- AGTR2 (angiotensin II receptor type 2)
- AKAP9 (A-kinase anchoring protein 9)
- ANK2 (ankyrin 2)
- ATP2A2 (ATPase sarcoplasmic/endoplasmic reticulum Ca2+ transporting 2)
- AVPR1A (arginine vasopressin receptor 1A)
- BIN1 (bridging integrator 1)
- CACNA1C (calcium voltage-gated channel subunit alpha1 C)
- CACNA1D (calcium voltage-gated channel subunit alpha1 D)
- CACNA1G (calcium voltage-gated channel subunit alpha1 G)
- CACNA2D1 (calcium voltage-gated channel auxiliary subunit alpha2delta 1)
- CACNB2 (calcium voltage-gated channel auxiliary subunit beta 2)
- CALM1 (calmodulin 1)
- CALM2 (calmodulin 2)
- CALM3 (calmodulin 3)
- CAMK2D (calcium/calmodulin dependent protein kinase II delta)
- CARTPT (CART prepropeptide)
- CASQ2 (calsequestrin 2)
- CAV1 (caveolin 1)
- CAV3 (caveolin 3)
- CTNNA3 (catenin alpha 3)
- DMD (dystrophin)
- DRD2 (dopamine receptor D2)
- DSC2 (desmocollin 2)
- DSG2 (desmoglein 2)
- DSP (desmoplakin)
- EDN1 (endothelin 1)
- EDN2 (endothelin 2)
- EDN3 (endothelin 3)
- EDNRA (endothelin receptor type A)
- EDNRB (endothelin receptor type B)
- FKBP1B (FKBP prolyl isomerase 1B)
- GCH1 (GTP cyclohydrolase 1)
- GJD3 (gap junction protein delta 3)
- GPD1L (glycerol-3-phosphate dehydrogenase 1 like)
- HCN1 (hyperpolarization activated cyclic nucleotide gated potassium channel 1)
- HCN3 (hyperpolarization activated cyclic nucleotide gated potassium channel 3)
- HCN4 (hyperpolarization activated cyclic nucleotide gated potassium channel 4)
- HRC (histidine rich calcium binding protein)
- ISL1 (ISL LIM homeobox 1)
- JUP (junction plakoglobin)
- KCNA5 (potassium voltage-gated channel subfamily A member 5)
- KCND3 (potassium voltage-gated channel subfamily D member 3)
- KCNE1 (potassium voltage-gated channel subfamily E regulatory subunit 1)
- KCNE2 (potassium voltage-gated channel subfamily E regulatory subunit 2)
- KCNE3 (potassium voltage-gated channel subfamily E regulatory subunit 3)
- KCNE4 (potassium voltage-gated channel subfamily E regulatory subunit 4)
- KCNE5 (potassium voltage-gated channel subfamily E regulatory subunit 5)
- KCNH2 (potassium voltage-gated channel subfamily H member 2)
- KCNH6 (potassium voltage-gated channel subfamily H member 6)
- KCNJ2 (potassium inwardly rectifying channel subfamily J member 2)
- KCNJ3 (potassium inwardly rectifying channel subfamily J member 3)
- KCNJ5 (potassium inwardly rectifying channel subfamily J member 5)
- KCNQ1 (potassium voltage-gated channel subfamily Q member 1)
- MC3R (melanocortin 3 receptor)
- MIR1-1 (microRNA 1-1)
- MIR133A1 (microRNA 133a-1)
- MIR26A1 (microRNA 26a-1)
- MIR328 (microRNA 328)
- MYH6 (myosin heavy chain 6)
- MYH7 (myosin heavy chain 7)
- NMU (neuromedin U)
- NOS1AP (nitric oxide synthase 1 adaptor protein)
- NPFF (neuropeptide FF-amide peptide precursor)
- NPPA (natriuretic peptide A)
- OXT (oxytocin/neurophysin I prepropeptide)
- PDE4D (phosphodiesterase 4D)
- PKP2 (plakophilin 2)
- PLN (phospholamban)
- POPDC2 (popeye domain cAMP effector 2)
- PRKACA (protein kinase cAMP-activated catalytic subunit alpha)
- PTPN1 (protein tyrosine phosphatase non-receptor type 1)
- RANGRF (RAN guanine nucleotide release factor)
- RGS4 (regulator of G protein signaling 4)
- RNLS (renalase, FAD dependent amine oxidase)
- RYR2 (ryanodine receptor 2)
- SCN10A (sodium voltage-gated channel alpha subunit 10)
- SCN1B (sodium voltage-gated channel beta subunit 1)
- SCN2B (sodium voltage-gated channel beta subunit 2)
- SCN3B (sodium voltage-gated channel beta subunit 3)
- SCN4B (sodium voltage-gated channel beta subunit 4)
- SCN5A (sodium voltage-gated channel alpha subunit 5)
- SHOX2 (SHOX homeobox 2)
- SLC1A1 (solute carrier family 1 member 1)
- SLC8A1 (solute carrier family 8 member A1)
- SNTA1 (syntrophin alpha 1)
- SPTBN4 (spectrin beta, non-erythrocytic 4)
- SPX (spexin hormone)
- SRC (SRC proto-oncogene, non-receptor tyrosine kinase)
- SRI (sorcin)
- TAC1 (tachykinin precursor 1)
- TACR3 (tachykinin receptor 3)
- TMEM161B (transmembrane protein 161B)
- TNF (tumor necrosis factor)
- TNNI3K (TNNI3 interacting kinase)
- TPM1 (tropomyosin 1)
- TRPM4 (transient receptor potential cation channel subfamily M member 4)
- YWHAE (tyrosine 3-monooxygenase/tryptophan 5-monooxygenase activation protein epsilon)
